Organism: Homo sapiens
Source: Harmonizome dataset CTD Gene-Chemical Interactions
Set type: chemical
Association: gene-chemical associations by manual literature curation
Measurement: association by literature curation

Genes (7):
ADIPOQ, ADORA3, CALCA, CTSD, RETN, TAC1, TNF

Gene list: Cromolyn Sodium
Link: http://ctdbase.org/detail.go?type=chem&acc=D004205
